Organism: Homo sapiens
Source: DisGeNET, all sources
Class: Finding

Score 0.1 to 0.3 (7):
- DNAH1 (dynein axonemal heavy chain 1)
- CFAP44 (cilia and flagella associated protein 44)
- CFAP69 (cilia and flagella associated protein 69)
- CFAP43 (cilia and flagella associated protein 43)
- QRICH2 (glutamine rich 2)
- CFAP251 (cilia and flagella associated protein 251)
- FSIP2 (fibrous sheath interacting protein 2)

Disease: Short sperm flagella
UMLS: C4539787
